embryonic organ morphogenesis (GO:0048562)
Caenorhabditis elegans, WormEnrichr library GO Biological Process GeneRIF

Set type: genes linked to the term through PubMed papers that mention both

Genes (25):
daf-6 cgt-2 cdc-42 cgt-3 ina-1 par-3 sma-1 lit-1 vbh-1 let-413 vab-3 nhr-67 vab-1 unc-3 pha-1 dlg-1 elt-2 elt-7 pha-4 pat-2 par-6 lag-1 hlh-8 cgt-1 hlh-6
